Organism: Homo sapiens
Source: Harmonizome dataset Reactome Pathways 2014
Set type: pathway

Genes (20):
- APEX1 (apurinic/apyrimidinic endodeoxyribonuclease 1)
- CCNO (cyclin O)
- FEN1 (flap structure-specific endonuclease 1)
- LIG1 (DNA ligase 1)
- LIG3 (DNA ligase 3)
- MBD4 (methyl-CpG binding domain 4, DNA glycosylase)
- MPG (N-methylpurine DNA glycosylase)
- MUTYH (mutY DNA glycosylase)
- NTHL1 (nth like DNA glycosylase 1)
- OGG1 (8-oxoguanine DNA glycosylase)
- PCNA (proliferating cell nuclear antigen)
- POLB (DNA polymerase beta)
- POLD1 (DNA polymerase delta 1, catalytic subunit)
- POLD2 (DNA polymerase delta 2, accessory subunit)
- POLD3 (DNA polymerase delta 3, accessory subunit)
- POLD4 (DNA polymerase delta 4, accessory subunit)
- SMUG1 (single-strand-selective monofunctional uracil-DNA glycosylase 1)
- TDG (thymine DNA glycosylase)
- UNG (uracil DNA glycosylase)
- XRCC1 (X-ray repair cross complementing 1)

Set: Resolution of Abasic Sites (AP sites)
Link: http://www.reactome.org/PathwayBrowser/#/R-HSA-73933
